# PMC7498599-41467 2020 18508 MOESM11 ESM.xlsx-GV CTCF-Unnamed 1 CTCF

Organism: Homo sapiens
Source: Enrichr library Rummagene transcription factors
Set type: gene sets mined from supplementary tables of open-access papers
Resource: https://rummagene.com/

Genes (1482):
ABCA2, ABCA7, ABCB7, ABCB8, ABCC1, ABCC5, ABCF1, ABHD14B, ABHD16A, ABL1, ABLIM3, ABO, ABR, ACBD4, ACBD5, ACBD6, ACOT12, ACOT8, ACOX2, ACOX3, ACP2, ACSF2, ACSS1, ACSS2, ACSS3,
ACVR1B, ACVR1C, ADAD2, ADAMTS17, ADAMTS20, ADAMTSL3, ADCY8, ADGRB2, ADRA1B, ADRA2A, ADSS1, ADSS2, AFG3L2, AFMID, AGAP1, AGAP2, AGFG1, AGO1, AGRN, AHSA1, AIDA, AIMP2, AIRE, AK3, AKAP11,
AKAP12, AKAP13, AKIRIN1, AKTIP, ALAD, ALG5, ALOX12B, ALPL, AMDHD1, AMMECR1, ANKRD13B, ANKRD31, ANKRD37, ANKRD50, ANKRD52, ANO5, ANTXR1, AP2M1, AP4B1, AP4M1, AP5B1, AP5Z1, APBB2, APC2, APIP,
APLP2, APOB, APOO, AQP11, ARAP1, ARF6, ARHGAP21, ARHGAP29, ARHGEF16, ARHGEF25, ARHGEF3, ARHGEF40, ARHGEF9, ARID1B, ARL2, ARL8A, ARMC5, ARMC7, ARMCX3, ARMH4, ARRDC1, ASAP2, ASB3, ASCL1, ASF1B,
ATG13, ATOSB, ATP1A1, ATP5F1D, ATP6V1G2, ATP8B3, ATXN7L3, AURKAIP1, B3GALT4, B3GAT2, B3GLCT, B3GNT2, B4GALNT1, B4GALNT4, B4GALT1, B4GALT2, B4GALT7, BAHD1, BAK1, BAMBI, BANP, BASP1, BATF, BAZ1A, BCAR1,
BCAS1, BCAS2, BCAT2, BCL2L1, BCL2L11, BCL6, BCL6B, BCL7A, BCL7C, BCL9L, BEND7, BEST1, BET1L, BHLHE22, BHLHE23, BICC1, BICDL2, BIRC6, BMP1, BMPER, BNIP1, BOLA3, BRI3, BROX, BSND,
BTBD3, BTRC, BUB1B-PAK6, BUD23, BZW1, C1QBP, C1QC, C1QL3, C1QL4, C1QTNF1, C2CD5, CA11, CA13, CA2, CABLES2, CACNA1C, CACNB3, CADM1, CALM2, CAMK2D, CAPN1, CAPN2, CAPN5, CARMIL1, CASKIN2,
CAST, CASZ1, CATSPERD, CATSPERQ, CAV1, CAV2, CBL, CBLB, CBX4, CBX8, CCDC126, CCDC142, CCDC166, CCDC174, CCDC183, CCDC42, CCDC43, CCDC59, CCDC78, CCDC85A, CCHCR1, CCIN, CCKAR, CCNB1, CCNE2,
CCSAP, CD164, CD164L2, CD300LG, CD34, CD46, CD63, CD99, CDC37, CDC42, CDC42BPB, CDC42BPG, CDC50A, CDC73, CDCA7L, CDH15, CDH20, CDH6, CDHR4, CDK15, CDKN2AIP, CDNF, CDS1, CEACAM1, CEACAM5,
CEACAM6, CEACAM7, CENATAC, CENPN, CENPX, CETN2, CFAP100, CFAP73, CFL1, CGB1, CGB2, CGB3, CGB5, CGB7, CGB8, CHD1L, CHMP4B, CHMP4BP1, CHODL, CHORDC1, CHRFAM7A, CHRNA7, CHST7, CHST9, CIB2,
CIB3, CISH, CKS1B, CLCN6, CLDN4, CLDN6, CLINT1, CLIP1, CLIP4, CLN8, CLTB, CLYBL, CMC2, CMTM4, CNKSR1, CNOT6L, CNOT7, CNTFR, COA7, COG7, COL15A1, COL1A2, COL4A3, COMMD1, COMTD1,
COQ10B, CORO2A, CORO2B, COX14, COX15, CPEB1, CPEB2, CPNE1, CPSF1, CPXM2, CRHR1, CRHR2, CRYBB2, CRYBG3, CSE1L, CSK, CST3, CSTB, CTBP2, CTCFL, CTDSPL2, CTF1, CTNNBIP1, CWC15, CXCL12,
CYBC1, CYFIP2, CYP1B1, CYP20A1, CYP7B1, DAAM2, DACT3, DALRD3, DCAF1, DCAF10, DCAF13, DCTD, DCUN1D1, DDX23, DDX49, DDX51, DDX59, DEAF1, DEF8, DEFB136, DEGS2, DENND5A, DGKA, DGKI, DHRS3,
DHRS7B, DHX30, DHX32, DIABLO, DIP2B, DIP2C, DISP3, DKK1, DLL4, DMKN, DMXL2, DNAAF2, DNAH2, DNAJA4, DNAJB14, DNAJB2, DNAJC11, DNAJC14, DNAJC22, DNAJC30, DNASE2, DND1, DNM2, DNM3, DNMT3B,
DNPEP, DNPH1, DNTTIP2, DOC2A, DOCK5, DOCK8, DPH1, DPP9, DPY19L1, DPYSL5, DRC11L, DRGX, DSCC1, DSEL, DSP, DTWD1, DUSP28, DVL2, DYRK3, ECHDC2, EDIL3, EDNRA, EEF1A1, EEF1A1P5, EEF1A2,
EEPD1, EFHB, EHBP1L1, EIF1B, EIF2AK2, EIF2S2, EIF3G, EIF4E, ELAVL3, ELF4, ELF5, ELL3, ELOVL2, ELOVL5, EMC6, ENOX2, ENTPD6, EP300, EPC1, EPCAM, EPHA1, EPHA10, EPHA5, EPHB6, EPN2,
EPRS1, ERC1, ERC2, ERLEC1, ERMP1, ERP44, ERRFI1, ESRP2, ESX1, ESYT2, EXOSC8, EYA3, F2R, FAF2, FAM107A, FAM120B, FAM124A, FAM135B, FAM171A2, FAM199X, FAM219B, FAM228B, FAM229A, FAM241B, FAM3C,
FAM43A, FANK1, FARP2, FARSA, FAT4, FAXC, FBXL19, FBXL5, FBXO11, FBXO25, FBXO30, FBXO33, FBXO34, FBXO4, FBXO41, FBXO7, FCHO2, FDFT1, FERD3L, FERMT3, FGD5, FGFBP3, FGFR3, FGFR4, FHIP1A,
FIBIN, FIG4, FIGLA, FIS1, FITM2, FKBP2, FKBP6, FLNB, FLOT1, FLOT2, FLT3LG, FNDC4, FOSL2, FOXA2, FOXA3, FOXE3, FOXRED1, FOXS1, FRMD5, FRMPD4, FSTL4, FUT4, FXR2, FYB2, FZD5,
G3BP1, GAB1, GABARAP, GADD45B, GALNT14, GAMT, GAR1, GATA6, GATD1, GBA2, GBE1, GBX2, GCG, GCNT2, GGNBP2, GGT7, GHR, GIT1, GLRX, GLRX2, GLTP, GLTPD2, GLUD1, GLUD2, GOLGA5,
GOSR1, GPATCH1, GPD1L, GPR157, GPR3, GPR45, GPR75-ASB3, GRAMD1B, GRAMD1C, GRHL1, GRID2IP, GRIN3A, GRK5, GRN, GRPR, GSAP, GSDMD, GSE1, GSTM1, GSTM5, GTF2E1, GTF2I, GTF2IRD1, HAGHL, HARBI1,
HCAR1, HDAC11, HDHD5, HEMK2, HERPUD2, HES1, HES2, HES3, HGH1, HHIP, HIC1, HIGD1C, HINT3, HJURP, HMCN1, HMCN2, HMGA1, HMGA2, HNRNPH1, HNRNPLL, HNRNPUL2, HOOK2, HOXC10, HOXC4, HPCA,
HPCAL1, HPS3, HS3ST1, HS3ST2, HS3ST3A1, HSD3B7, HSF2BP, HSP90AB1, HSP90AB3P, HSPA1A, HSPA1L, HSPB9, HUNK, HYAL2, HYI, ID1, ID3, IDE, IDH2, IER2, IER3, IFFO2, IFIH1, IFNGR1, IFT38,
IFT43, IFT52, IFT74, IGFBP4, IGSF9, IHH, IKBIP, IL13, IL19, ILRUN, IMP4, INA, ING4, INHA, INHBB, INKA1, INPP5E, INSL6, INSRR, INTS1, INVS, IPPK, IRF1, IRF5, ISCU,
ITFG2, ITGA9, ITGAV, ITPRID2, IZUMO4, JPH1, JUNB, JUND, KARS1, KASH5, KAT2A, KAT6B, KATNBL1, KBTBD4, KCNAB3, KCNH4, KCNH5, KCNH8, KCNIP1, KCNIP3, KCNJ11, KCNJ3, KCNK12, KCNK15, KCNK9,
KCNMB3, KCTD5, KDM1B, KDM6A, KDM7A, KHDRBS1, KHSRP, KIAA1549, KIAA1671, KIF16B, KIF18B, KIF22, KIF26A, KIF2B, KL, KLC3, KLHDC7B, KLHL12, KLHL13, KLHL2, KLHL29, KLHL30, KLHL42, KMT5A, KMT5C,
KNL1, KPNA3, KPNA7, KRIT1, KRT80, KRTCAP2, LAD1, LARS2, LAT2, LATS1, LCA5L, LHB, LIG3, LIMS2, LINC02210-CRHR1, LINGO1, LIPA, LMAN1, LMNB1, LONP1, LONRF3, LOXL4, LPCAT1, LPCAT4, LPGAT1,
LPIN2, LPIN3, LRIG2, LRP4, LRRC24, LRRC45, LRRC46, LRRC71, LRRC8D, LRRFIP2, LRWD1, LSP1, LTBP1, LTBP2, LTBP4, LY6G6D, LYPD1, LYSMD1, LZTS2, MAB21L1, MAD2L2, MADCAM1, MAEA, MAG, MAGEB1,
MAGEB2, MAGEB4, MAP3K21, MAP4K5, MAP9, MAPK12, MAPKAPK3, MARCHF6, MARCKSL1, MARK3, MARVELD1, MAT2B, MATCAP1, MAZ, MC5R, MCEE, MCFD2, MCM7, MCPH1, MCUR1, MED13, MEGF10, MEIOC, MELTF, MERTK,
MET, METTL25, MGRN1, MICALL2, MICU3, MIDN, MIEN1, MIF, MISP3, MKRN3, MLF2, MLKL, MLLT10, MN1, MOB3A, MOCS2, MPHOSPH10, MPPED2, MRAP, MRAP2, MREG, MRFAP1, MRFAP1L1, MRPL17, MRPL20,
MRPL23, MRPL28, MRPL38, MRPL51, MRPL53, MRPS16, MRPS24, MSL1, MSL3, MSRB3, MTERF1, MTHFD1L, MTHFR, MTHFS, MTMR3, MTMR7, MUC1, MUS81, MUTYH, MYCN, MYH11, MYLK, MYO1B, MYO5B, NAA20,
NAA25, NAA60, NAB1, NAMPT, NANOS1, NAP1L4, NARS1, NAT10, NCAPD2, NCAPG, NCDN, NCF1, NCF1B, NCF1C, NCOA5, NCOR1, NCR3, NCS1, NDC1, NDUFA6, NDUFAB1, NDUFAF3, NDUFAF4, NDUFB4, NDUFB7,
NDUFS3, NECTIN2, NEFL, NEIL1, NEIL2, NEK8, NEO1, NES, NETO1, NEU1, NFE2, NFE2L2, NFKB2, NFKBIL1, NFU1, NFYC, NHEJ1, NHERF1, NHSL3, NIPAL1, NIPBL, NISCH, NKD2, NLRP6, NOC4L,
NOD1, NOG, NOL10, NOL11, NOP53, NPC1, NPR2, NPY1R, NQO2, NR1D1, NR5A2, NR6A1, NRAP, NRARP, NRDC, NRM, NRTN, NRXN1, NSDHL, NSFL1C, NSG1, NT5M, NTF4, NTM, NTMT1,
NTN1, NTRK1, NUMBL, NUP133, NUP160, NXNL2, NYAP1, OAZ1, OBSL1, OCRL, OGFRL1, OLIG3, OR51B4, ORAI2, OSGIN1, OTULINL, OXTR, P2RX4, P3H2, P4HA2, P4HB, PACS1, PAFAH1B1, PAGR1, PAH,
PAIP2B, PAK6, PAM16, PANK2, PAOX, PAPOLA, PAPOLG, PAPSS1, PAQR8, PAQR9, PARM1, PCBP3, PCDH1, PCDH10, PCGF3, PCGF5, PCIF1, PCP4, PCSK2, PCSK4, PCSK7, PCTP, PDCD2L, PDE10A, PDE2A,
PDGFD, PDGFRL, PDHX, PDIA4, PDIA5, PDZD2, PDZD9, PEG3, PEX10, PFKFB3, PFKFB4, PFKM, PFN4, PHACTR3, PHC3, PHF19, PHF21A, PHGDH, PHKG1, PHLDA1, PHOX2B, PHTF2, PI4KB, PIGG, PIGL,
PIGO, PIGZ, PIK3CA, PIK3R5, PILRB, PIP4K2C, PJVK, PKIA, PKIB, PKN2, PLCB1, PLCD3, PLCL2, PLD2, PLEC, PLEKHA1, PLEKHA6, PLEKHB2, PLEKHG2, PLEKHG4, PLEKHH2, PLEKHH3, PLIN3, PLK2, PLK3,
PLOD2, PLP2, PLPP1, PLPP7, PLXNA2, PLXNB2, PM20D1, PMS2, PNMA8A, PNPLA2, POC1A, PODN, POLA1, POLDIP3, POLR2B, POLR2C, POM121L2, POP5, POPDC1, POU2F2, PPAN, PPAN-P2RY11, PPFIA3, PPFIA4, PPFIBP2,
PPM1J, PPOX, PPP1R12A, PPP1R14A, PPP1R14D, PPP1R15B, PPP1R16B, PPP1R2, PPP1R2B, PPP1R2P1, PPP1R37, PPP1R9B, PPP3CC, PPP4R3B, PPTC7, PRICKLE1, PRIM2, PRKCA, PRKCG, PRKCI, PRKRA, PROSER2, PRR15, PRRT4, PRSS12,
PRSS48, PRSS57, PSG1, PSG3, PSG4, PSG6, PSG7, PSG8, PSG9, PSMB9, PSMD1, PSMD6, PSMG3, PTBP3, PTCHD1, PTF1A, PTHLH, PTPN14, PTPN3, PTPRF, PTPRK, PUS7, PYCARD, PYGB, PYGL,
PYM1, QPCTL, QRICH2, QTRT1, R3HDML, RAB20, RAB26, RAB3A, RAB3GAP2, RAB3IP, RAB43, RABL3, RACK1, RAF1, RAI1, RANBP17, RANBP9, RAPGEF2, RAPGEF3, RAPGEFL1, RARG, RASEF, RASGRF1, RASGRP1, RASGRP2,
RASIP1, RASL12, RAX, RBM12, RBM15B, RBM22, RBMS3, RBP7, RBPMS2, RCAN1, RCC2, RCSD1, RDM1, RECK, REEP3, REEP6, REL, REPIN1, RESF1, REST, REXO4, RFC4, RFX8, RGMB, RGP1,
RHBG, RHOBTB1, RHOT2, RHPN1, RIC8A, RICTOR, RILPL1, RING1, RINT1, RIOX2, RIPPLY2, RIT1, RMDN1, RMND5B, RNF14, RNF141, RNF182, RNF19A, RNF214, RNF215, RNF41, RNLS, RNPEPL1, RNPS1, ROPN1,
ROPN1B, ROR2, RPL13A, RPL3, RPL36A, RPL39, RPL7L1, RPP14, RPRM, RRAGD, RRP1, RRP12, RRP1B, RSBN1L, RSL24D1, RSPH1, RTN2, RTN4R, RUNX2, RUVBL1, S100B, SAAL1, SAFB2, SALL1, SAMD11,
SAMD4A, SAMD4B, SART3, SASH1, SCAF11, SCAMP2, SCARA5, SCCPDH, SCNM1, SCRT1, SCYL2, SDC2, SDHB, SEC23B, SELENOO, SEMA3B, SEMA3F, SEMA5A, SEMA6B, SENP1, SERINC2, SERPINA7, SERTAD1, SERTAD3, SESTD1,
SETX, SGSM2, SH3BGRL3, SH3GL1, SH3GL3, SH3GLB1, SHB, SHC1, SHKBP1, SHLD2, SIAH1, SIGIRR, SIMC1, SIX5, SKP1, SLC12A9, SLC16A11, SLC16A7, SLC1A2, SLC1A6, SLC22A17, SLC22A23, SLC22A3, SLC22A5, SLC25A13,
SLC25A31, SLC25A35, SLC25A38, SLC2A2, SLC30A3, SLC35B2, SLC35E2A, SLC35E2B, SLC35E4, SLC35H1, SLC36A4, SLC38A2, SLC41A2, SLC43A2, SLC4A8, SLC5A2, SLC5A5, SLC60A1, SLC6A6, SLC7A7, SMARCC2, SMIM13, SMOC2, SNRNP48, SNRPD2,
SNX10, SNX15, SNX19, SNX24, SNX29, SNX29P2, SNX7, SNX8, SOCS1, SOCS2, SORBS3, SOS1, SOWAHB, SOX6, SOX7, SP3, SP5, SPAG4, SPATA18, SPATA24, SPATS2L, SPECC1, SPINT1, SPOCK1, SPOUT1,
SPRED1, SPRED2, SPRY1, SPSB4, SRD5A3, SRFBP1, SRGAP1, SRPK2, SRPRA, SRPX, SRSF9, SSH2, SSNA1, ST6GALNAC6, STAG2, STAMBPL1, STAT6, STAU2, STIP1, STK24, STK39, STK40, STOX1, STOX2, STRBP,
STRN, STXBP3, SUPT16H, SUSD5, SYBU, SYNGR2, SYNM, SYS1, SYT2, TAC3, TAF1C, TAFA4, TAGAP, TANC1, TAP1, TARDBP, TAX1BP3, TBC1D20, TBC1D24, TBC1D25, TBC1D30, TBX18, TBX20, TBX3, TCAF1,
TCAIM, TCF19, TCHP, TDRD7, TEF, TENT5A, TERF2IP, TEX26, TEX264, TFRC, THBS1, THRB, THUMPD2, TIMM22, TIMM44, TIMP2, TIPARP, TK1, TKFC, TLCD1, TLL1, TLX1, TMA16, TMCC2, TMED9,
TMEFF2, TMEM132A, TMEM134, TMEM141, TMEM165, TMEM168, TMEM170A, TMEM179B, TMEM208, TMEM239, TMEM259, TMEM270, TMEM45B, TMEM50A, TMEM51, TMEM60, TMEM65, TMEM80, TMPO, TNFAIP3, TNFRSF12A, TNFSF12, TNFSF12-TNFSF13, TNFSF13B, TNNC1,
TNNT3, TNPO3, TNS2, TOB2, TOM1L1, TOMM20L, TOMM22, TOMM40L, TOMM5, TOX3, TP53, TPBGL, TPMT, TPPP3, TPRG1L, TRABD, TRABD2B, TRAFD1, TRAM1, TRAPPC14, TRAPPC5, TRIL, TRIM13, TRIM21, TRIM24,
TRIM28, TRIM34, TRIM36, TRIM37, TRIM46, TRIM8, TRIQK, TRMT44, TRNT1, TRPA1, TRPC4, TRPC4AP, TRPC6, TRPM2, TRPV2, TSC22D3, TSEN54, TSHR, TSLIG3C, TSPAN1, TSPAN17, TSR1, TSSK3, TSSK6, TSTD1,
TTC29, TTC39A, TTC39B, TTC7A, TTC9C, TTI2, TTYH1, TUBA8, TYK2, TYRO3, UACA, UBA3, UBASH3B, UBE2I, UBE2K, UBE2M, UBE2Q2, UBE2R2, UBE2V2, UBP1, UBR1, UBTD2, UCP2, UFSP1, UGCG,
UNC13B, UNC5CL, UNCX, URGCP, USB1, USF1, USP27X, USP47, UTP6, VAMP5, VANGL1, VAV3, VCAN, VGLL2, VHL, VIL1, VIPAS39, VIPR1, VMA22, VPS37A, VPS37D, VPS4A, VPS54, VPS9D1, WDFY2,
WDR1, WDR26, WDR81, WDR82, WFDC10A, WFDC10B, WHRN, WNK2, WNT11, WRAP53, WWOX, XPNPEP1, XRN1, XXYLT1, YARS1, YARS2, YJU2, YTHDC2, YWHAQ, ZBP1, ZBTB11, ZBTB18, ZBTB39, ZC3H10, ZC3H15,
ZCCHC2, ZDHHC1, ZDHHC14, ZDHHC18, ZDHHC2, ZFAND1, ZFX, ZKSCAN3, ZKSCAN4, ZNF182, ZNF212, ZNF217, ZNF23, ZNF276, ZNF318, ZNF335, ZNF341, ZNF367, ZNF397, ZNF444, ZNF582, ZNF592, ZNF593, ZNF667, ZNF687,
ZNF706, ZNF879, ZNHIT2, ZNRF2, ZPR1, ZSWIM3, ZZZ3

Study: PMC7498599
